Organism: Homo sapiens
Source: Rat Genome Database disease ontology annotations
Evidence codes: IAGP association of genotype and phenotype; ISS sequence or structural similarity

Genes annotated directly (2):
- BMP4 (bone morphogenetic protein 4): susceptibility, IAGP PMID:21034624
- ENPP1 (ectonucleotide pyrophosphatase/phosphodiesterase 1): ISS from MouseDO | severity, IAGP PMID:15834329

Disease: ossification of the posterior longitudinal ligament of spine
A connective tissue disease characterized by ectopic ossification of the posterior longitudinal spinal ligament resulting in spinal cord compression, myelopathy and hyperreflexia.
Identifier: DOID:0060887
Synonyms: OPLL
Parent terms: is a Ossification of Posterior Longitudinal Ligament
